Organism: Canis lupus familiaris
Source: Gene Ontology annotations
Aspect: biological process
Evidence codes: IEA electronic annotation

Genes annotated directly (1):
- VDR (vitamin D receptor): involved in, IEA

Further genes annotated to more specific terms (4):
- ABCB4 (ATP binding cassette subfamily B member 4)
- DGKQ (diacylglycerol kinase theta)
- GPBAR1
- NR1H4 (nuclear receptor subfamily 1 group H member 4)

GO term: response to bile acid
Any process that results in a change in state or activity of a cell or an organism (in terms of movement, secretion, enzyme production, gene expression, etc.) as a result of a bile acid stimulus.
Identifier: GO:1903412
Parent terms: is a response to lipid; is a response to oxygen-containing compound
Child terms with annotated genes: cellular response to bile acid (4)
